# hydrolase activity, acting on acid anhydrides

Organism: Schizosaccharomyces pombe
Source: Gene Ontology annotations
Aspect: molecular function
Further genes annotated only to more specific terms: 374
Evidence codes: IEA electronic annotation

Catalysis of the hydrolysis of any acid anhydride.

Genes annotated directly (1):
- rad54 (DNA repair protein): enables, IEA

Identifier: GO:0016817
Parent terms: is a hydrolase activity
Child terms with annotated genes: hydrolase activity, acting on acid anhydrides, in phosphorus-containing anhydrides (375)
